Structure: lateral amygdaloid nucleus
Species: Mus musculus
Database: Alliance of Genome Resources curated wild-type expression
Identifier: EMAPA:35476
Parent terms: is a amygdaloid nucleus; part of amygdala
Aspect: anatomical structure

Genes expressed here (29):
- Wfs1 (wolframin ER transmembrane glycoprotein): (TS27, RNA in situ) PMID:24694561; (TS28, RNA in situ) PMID:24694561
- Ptpru (protein tyrosine phosphatase receptor type U): (TS28, RNA in situ) PMID:9510027
- Npy (neuropeptide Y): (TS27, immunohistochemistry) PMID:19177517; (TS28, immunohistochemistry) PMID:19177517
- C1ql3 (C1q-like 3): (TS28, RNA in situ) PMID:20525073
- Gpr155 (G protein-coupled receptor 155): (TS28, RNA in situ) PMID:20537985
- Nr3c2 (nuclear receptor subfamily 3, group C, member 2): (TS28, immunohistochemistry) PMID:11338179; (TS27, immunohistochemistry) PMID:11338179
- Ahi1 (Abelson helper integration site 1): (TS28, immunohistochemistry) PMID:18785627
- Slc17a5 (solute carrier family 17 (anion/sugar transporter), member 5): (TS28, immunohistochemistry) PMID:16023578
- Sst (somatostatin): (TS27, immunohistochemistry) PMID:19177517; (TS28, immunohistochemistry) PMID:19177517
- Epha5 (Eph receptor A5): (TS27, knock-in reporter) PMID:19326470; (TS28, RNA in situ) PMID:19326470; 1 more
- Elmo2 (engulfment and cell motility 2): (TS28, RNA in situ) PMID:31521773
- Rorb (RAR-related orphan receptor beta): (TS28, RNA in situ) PMID:14966198
- Tafa1 (TAFA chemokine like family member 1): (TS28, knock-in reporter) PMID:32123192
- Tspyl2 (TSPY-like 2): (TS28, western) PMID:21576927
- Elmo3 (engulfment and cell motility 3): (TS28, RNA in situ) PMID:31521773
- Plxna2 (plexin A2): (TS27, RNA in situ) PMID:11241833; (TS28, RNA in situ) PMID:11241833
- Gpr26 (G protein-coupled receptor 26): (TS28, RNA in situ) PMID:17363172
- Lmo3 (LIM domain only 3): (TS28, RNA in situ) PMID:24723342; (TS27, RNA in situ) PMID:24723342
- Plxna3 (plexin A3): (TS27, RNA in situ) PMID:11241833; (TS28, RNA in situ) PMID:11241833
- Lsamp (limbic system-associated membrane protein): (TS28, RNA in situ) PMID:24633737
- Fam3c (FAM3 metabolism regulating signaling molecule C): (TS28, immunohistochemistry) PMID:27256505
- Slc6a1 (solute carrier family 6 (neurotransmitter transporter, GABA), member 1): (TS28, immunohistochemistry) PMID:21382352
- Grin2b (glutamate receptor, ionotropic, NMDA2B (epsilon 2)): (TS28, western) PMID:21576927
- Tbr1 (T-box brain transcription factor 1): (TS27, immunohistochemistry) PMID:24723342; (TS28, RNA in situ) PMID:24723342
- Fezf2 (Fez family zinc finger 2): (TS28, knock-in reporter) PMID:34663958
- Elmo1 (engulfment and cell motility 1): (TS28, RNA in situ) PMID:31521773
- Gprin1 (G protein-regulated inducer of neurite outgrowth 1): (TS28, immunohistochemistry) PMID:18729205; (TS28, RNA in situ) PMID:18729205
- Gnao1 (guanine nucleotide binding protein, alpha O): (TS28, immunohistochemistry) PMID:18729205
- Nwd1 (NACHT and WD repeat domain containing 1): (TS28, immunohistochemistry) PMID:30004576
